female-restricted Wieacker-Wolff syndrome
Rattus norvegicus, Rat Genome Database disease ontology annotations

A syndromic X-linked intellectual disability that has material basis in heterozygous mutation in the ZC4H2 gene on chromosome Xq11.

Identifier: DOID:0061015
Synonyms: WIEACKER-WOLFF SYNDROME, FEMALE-RESTRICTED; WRWFFR
Parent terms: is a syndromic X-linked intellectual disability; is a X-linked dominant disease
Evidence codes: ISO sequence orthology

Genes annotated directly (1):
- Zc4h2 (zinc finger C4H2-type containing): ISO from OMIM; ISO from ClinVar PMID:23623388
